# regulation of bone development

Organism: Danio rerio
Source: ZFIN single-gene phenotypes, by affected structure or process
Aspect: biological process

Any process that modulates the frequency, rate or extent of bone development.

Genes whose perturbation gives this phenotype (1):
- bmp6 (bone morphogenetic protein 6): (decreased process quality) bmp6<hj2/hj2> ZDB-PUB-220602-13; (decreased process quality) bmp6<hj1/hj1> ZDB-PUB-220602-13; (increased process quality) bmp6<hj2/hj2> ZDB-PUB-220602-13

Identifier: GO:1903010
Parent terms: is a regulation of multicellular organismal development
Regulates: regulates bone development
